Organism: Candida tropicalis MYA-3404
Source: Gene Ontology annotations
Aspect: biological process
Evidence codes: IEA electronic annotation

Genes annotated directly: acts upstream of or within, IEA (25):
MDH1, CTRG_01908, GDH2, PCK1, CTRG_02233, CTRG_04980, CHA1, CTRG_05830, ILV1, MET6, ADR1, HOM2, AAT1, ARG3, URA2, MET15, THR4, HOM6, ARG5,6, CTRG_03338, CTRG_03299, GDH3, AAT21, CTRG_00533, AAT22

Further genes annotated to more specific terms (111):
MST1, VAS1, CPA1, CTRG_04903, CTRG_00789, LEU2, HOM3, MSF1, TYS1, LYS1, PUT1, FRS1, ARO1, ARG83, LEU1, GAD1, CTRG_03001, CTRG_03020, CTRG_05126, LYS22, TRP1, GCN2, KRS1, CTRG_03581, SHM1,
GCV1, HIS4, ALA1, CTRG_01277, ARO9, CTRG_03852, ARG4, ARO2, WRS1, UGA2, ILV5, CTRG_05159, CTRG_02772, HIS3, CTRG_03472, CTRG_01662, CAR1, CDG1, CTRG_05125, THS1, PRO1, ILV3, SHM2, ARO4, TYR1,
TRP2, BAT21, CTRG_01109, ILS1, ARG1, SES1, NAM2, CTRG_05546, HIS5, CTRG_04682, CTRG_01779, ADH1, DPS1-1, SER2, ARG8, MET2, ILV6, ECM42, CTRG_04758, CTRG_02026, GCV3, CTRG_03507, GLN4, CTRG_02332, THR1,
ARO7, FRS2, LEU42, GRS1, CTRG_02971, ARO3, CTRG_02569, MSK1, MSW1, LYS21, CYS4, LYS4, LEU4, MSM1, GCV2, MES1, DFR1, ILV2, MET13, CTRG_03162, MET1, CTRG_04449, GUS1, CTRG_01663, MET16,
BAT22, CTRG_00760, ARO8, LYS12, HIS7, CTRG_04450, HIS1, PHA2, CDC60, DED81, PRS

GO term: amino acid metabolic process
The chemical reactions and pathways involving amino acids, carboxylic acids containing one or more amino groups.
Identifier: GO:0006520
Synonyms: cellular amino acid metabolic process; cellular amino acid metabolism
Parent terms: is a primary metabolic process
Child terms with annotated genes: arginine metabolic process (7); aspartate metabolic process (1); glutamate metabolic process (2); amino acid biosynthetic process (51); amino acid catabolic process (14); aromatic amino acid metabolic process (21); branched-chain amino acid metabolic process (12); amino acid activation (35); proteinogenic amino acid metabolic process (61); non-proteinogenic amino acid metabolic process (5)
